Organism: Homo sapiens
Source: Harmonizome dataset HMDB Metabolites of Enzymes
Set type: metabolite
Association: protein-metabolite associations by manual literature curation
Measurement: association by literature curation

Genes (42):
- PLSCR2 (phospholipid scramblase 2)
- ATP10A (ATPase phospholipid transporting 10A (putative))
- ATP8A2 (ATPase phospholipid transporting 8A2)
- ATP8B3 (ATPase phospholipid transporting 8B3)
- PLA2G1B (phospholipase A2 group IB)
- PLA2G10 (phospholipase A2 group X)
- PLD2 (phospholipase D2)
- PLD4 (phospholipase D family member 4)
- ATP8B2 (ATPase phospholipid transporting 8B2)
- PLSCR4 (phospholipid scramblase 4)
- ABHD4 (abhydrolase domain containing 4, N-acyl phospholipase B)
- PLA2G2F (phospholipase A2 group IIF)
- ATP11C (ATPase phospholipid transporting 11C (ATP11C blood group))
- PEBP4 (phosphatidylethanolamine binding protein 4)
- PLA2G5 (phospholipase A2 group V)
- PLA2G2D (phospholipase A2 group IID)
- ATP8B4 (ATPase phospholipid transporting 8B4 (putative))
- PLA2G4B (phospholipase A2 group IVB)
- PLA2G3 (phospholipase A2 group III)
- ATP11A (ATPase phospholipid transporting 11A)
- ATP11B (ATPase phospholipid transporting 11B (putative))
- PLA2G2E (phospholipase A2 group IIE)
- PLSCR3 (phospholipid scramblase 3)
- PISD (phosphatidylserine decarboxylase)
- PLD3 (phospholipase D family member 3)
- ATP10B (ATPase phospholipid transporting 10B (putative))
- PLA2G12B (phospholipase A2 group XIIB)
- ATP8B1 (ATPase phospholipid transporting 8B1)
- PLA2G6 (phospholipase A2 group VI)
- PLSCR1 (phospholipid scramblase 1)
- PEMT (phosphatidylethanolamine N-methyltransferase)
- PLTP (phospholipid transfer protein)
- ATP10D (ATPase phospholipid transporting 10D (putative))
- CEPT1 (choline/ethanolamine phosphotransferase 1)
- SELENOI (selenoprotein I)
- ATP8A1 (ATPase phospholipid transporting 8A1)
- PLA2G4A (phospholipase A2 group IVA)
- PEBP1 (phosphatidylethanolamine binding protein 1)
- PLD1 (phospholipase D1)
- ATP9A (ATPase phospholipid transporting 9A)
- NAPEPLD (N-acyl phosphatidylethanolamine phospholipase D)
- PLSCR5 (phospholipid scramblase family member 5)

Gene list: PE(18:3(9Z,12Z,15Z)/22:1(13Z))
Link: http://www.hmdb.ca/metabolites/HMDB09172
